microRNA set: endocardial cushion to mesenchymal transition involved in heart valve formation
Species: Homo sapiens
Database: miEAA, miRPathDB GO Biological process mature

microRNAs (1):
hsa-miR-181a-5p
